Organism: Homo sapiens
Source: ChEA3 tissue library, retina
Content: genes co-expressed with the factor in samples of this tissue

Co-expressed genes (300):
FXR2, CLTB, PDXP, BORCS6, RPP25, RPS19BP1, AGPAT3, EML2, RANBP3, PPP1R3F, ZNF787, PRDX2, MPC2, ABHD8, HAGH, IRF2BP1, RRP1B, AP1B1, SMIM45, PINK1, DNAJC5, NAPA, TOMM40L, CAMK2G, ZNF41,
PPP5C, TLE5, PRKAR1B, JPH3, SYNGR1, VMA21, PIN1, STS, PIAS4, SDHAF1, GRIK1, PPP2R1A, PDHA1, RETREG3, NR2F6, ADD1, VDAC1, THAP10, SLC32A1, UBE2M, YJU2, NRIP3, SYCE1, ALDOC, TRPM2,
HK1, AMMECR1, VOPP1, TNPO2, LRTM1, NSF, TBCB, BCL2L13, SNPH, KLHL11, HNRNPH2, KRI1, MAPK8IP3, RTN2, ALKBH5, SLC16A6, UCKL1, ARR3, ZFYVE28, SLC12A5, KIAA0513, MTA2, C15orf61, ATG4D, CDC42EP4,
PNMA8B, CLMB, IDH3A, WIF1, OSBP2, SNTB2, GABRR1, URGCP, FRMPD4, RABGEF1, TOM1L2, NDRG4, SPOCK2, HTRA1, GNAT1, LIN7B, CPNE6, FAIM2, ECE2, GUCA1A, KCNH5, NXPH3, PACSIN1, PDE6G, SYNDIG1L,
LMTK3, BEX3, SLC24A1, ITPKC, RP5-1187M17.10, GPR152, GNAZ, TCEAL6, PGK1, MAP7D2, RTN4RL1, RHOT2, TSR2, ICMT, MPP1, IGSF8, PTPRN, PANK4, DRD1, RDH12, RAP1GAP2, TUBA4A, SNAP25, TAFA3, GPR158,
RGS9BP, CEP170B, ARPIN-AP3S2, TOB2, EVI5L, REEP6, SCAMP5, OXLD1, ASPHD2, DYNC1I1, SPEF1, KCNK1, DDT, CDS2, CABP4, SLC9A6, CDC34, C1QL1, GTPBP1, NME1, TMEM215, NGB, SSR4P1, VGF, CNP,
SYP, PGP, RASGRF1, TMEM59L, AMIGO1, HCN1, GRK1, TRIR, CD99L2, NDUFV2, MARCHF9, ROGDI, MESP1, LGALSL, PHF20, TUSC2, HLF, RAX2, CFAP410, LAMP5, CLCN4, DNAAF19, ATP1A3, DHPS, CARTPT,
CSDC2, RP11-554D14.2, SCG2, BHLHE23, C2CD2, NEBL, CNKSR2, PFKP, MXRA7, SPRYD3, OPN1MW3, IMPDH1, GAREM1, OPN1LW, KLC2, HPCAL4, AC005559.3, CAMK1D, DDC, NT5C1A, ATXN1, GUCA1C, BCAN, AANAT, OAF,
PCBP3, PPFIA3, ZFYVE27, RHO, SNCB, AC127070.1, MMP28, PEBP1, SLC6A6, TMEM221, MAP4, SLC6A1, GOT1, TCEAL3, FMN1, GRK7, ATP8A2, CPLX3, CHCHD2, SNU13, MRPS26, TMEM61, NEURL1, NUDCD3, RHBDL1,
EPHB6, CDIP1, RIMS4, JDP2, XYLT1, GUCY2D, TJP2, NRL, NCDN, UNC13C, MRAP, SEPTIN4, DHX16, IMPG1, GNB5, PRR35, RNF6, OPN1SW, MRPS7, ROM1, SPHKAP, TPRG1L, GOLGA3, FSCN2, EID2,
TRBC2, C1QL2, LRIT1, NPTN, SLC60A1, CNGA1, MAP1LC3A, PGAM1, DNAH17, PDE6B, FAM187A, TMEM160, RAB37, CALB2, IDI2, SYNGR3, BTBD3, PGM2, ABCD2, ZSCAN18, PRKCA, BID, PHB1P11, PRPH2, RP1L1,
CBX7, PDAP1, ARL3, KCNJ14, PELI3, KCNK9, RS1, GBA2, MLC1, FAM78A, PCP2, KCNA1, LMTK2, ANKRD54, NRXN2, SLC24A3, FN3KRP, ATP6V1H, TSPAN7, AGT, NXNL1, GRTP1, NIPAL3, NAPB, AJM1

Transcription factor: ZBED1 (zinc finger BED-type containing 1)
